dGTP catabolic process
Pseudomonas aeruginosa PAO1, Gene Ontology annotations

The chemical reactions and pathways resulting in the breakdown of dGTP, guanosine triphosphate.

Identifier: GO:0006203
Synonyms: dGTP breakdown; dGTP catabolism; dGTP degradation
Parent terms: is a purine deoxyribonucleotide catabolic process; is a deoxyribonucleoside triphosphate catabolic process; is a purine deoxyribonucleoside triphosphate catabolic process; is a dGTP metabolic process
Aspect: biological process
Evidence codes: IBA biological aspect of ancestor; IEA electronic annotation

Genes annotated directly (3):
- dgt (deoxyguanosinetriphosphate triphosphohydrolase): involved in, IEA; IBA
- PA0935 (nucleoside triphosphate pyrophosphohydrolase): involved in, IBA
- PA3043 (deoxyguanosinetriphosphate triphosphohydrolase): involved in, IBA
